Organism: Canis lupus familiaris
Source: miRDB v6.0
Method: targets predicted by MirTarget, scored from 50 to 100; a score above 80 is most likely real

Predicted targets, score 80 to 90 (27):
- PALM2AKAP2 (PALM2 and AKAP2 fusion)
- UGGT1 (UDP-glucose glycoprotein glucosyltransferase 1)
- SORD (sorbitol dehydrogenase)
- TERB2 (telomere repeat binding bouquet formation protein 2)
- IFGGB1 (T-cell-specific guanine nucleotide triphosphate-binding protein 2)
- WWC3 (WWC family member 3)
- ELN (elastin)
- PHACTR3 (phosphatase and actin regulator 3)
- CELF3 (CUGBP Elav-like family member 3)
- CALCRL (calcitonin receptor like receptor)
- LOC611538 (C-type lectin domain family 4 member E)
- PELI1 (pellino E3 ubiquitin protein ligase 1)
- RBMS1 (RNA binding motif single stranded interacting protein 1)
- ELOC (elongin C)
- ZMAT4 (zinc finger matrin-type 4)
- POLG2 (DNA polymerase gamma 2, accessory subunit)
- FKBP1B (FKBP prolyl isomerase 1B)
- CCDC39 (coiled-coil domain 39 molecular ruler complex subunit)
- PARP2 (poly(ADP-ribose) polymerase 2)
- RAB5B (RAB5B, member RAS oncogene family)
- PTS (6-pyruvoyltetrahydropterin synthase)
- RABGAP1 (RAB GTPase activating protein 1)
- CISD2 (CDGSH iron sulfur domain 2)
- IRF1 (interferon regulatory factor 1)
- PPIH (peptidylprolyl isomerase H)
- CTNNAL1 (catenin alpha like 1)
- PANX1 (pannexin 1)

Predicted targets, score 90 to 100 (11):
ANKRD11, CANT1, IKBIP, LDHC, MGA, MRFAP1, MSL2, PGAM1, SIMC1, STRN3, TRIM9

Transcript models since retired from RefSeq, score 80 or more (61):
XM_014118843, XM_005633293, XM_014118818, XM_005615681, XM_856960, XM_014110838, XM_014116020, XM_014118815, XM_005639457, XM_005633294, XM_546778, XM_005640239, XM_005625694, XM_014119561, XM_005640234, XM_005628218, XM_005620556, XM_014117911, XM_005639455, XM_014110777, XM_005620559, XM_014113242, XM_014118817, XM_005641568, XM_014117077,
XM_014112077, XM_014112172, XM_014117078, XM_014117260, XM_014109423, XM_005628388, XM_014115900, XM_005625693, XM_014121960, XM_005628215, XM_005625691, XM_014117248, XM_005620554, XM_014114172, XM_005640238, XM_005633295, XM_005633292, XM_014109424, XM_014118816, XM_005625690, XM_014118596, XM_005629541, XM_014116425, XM_005639456, XM_535990,
XM_005620558, XM_005620599, XM_014118819, XM_014117912, XM_014118814, XM_005633357, XM_014118460, XM_014117910, XM_847417, XM_014114173, XM_014115902

microRNA: cfa-miR-383
